Organism: Mus musculus
Source: ChIP-Atlas target genes
Method: ChIP-seq peaks within 1 kb of the transcription start site, averaged over public experiments; at most 1,000 genes are listed

Genes ranked by mean peak score (1000):
Ubxn1, Vps33a, Zbtb40, Mapre1, Atp6v1h, Vps50, Nagpa, Tasp1, Clcn7, Atp6v0b, Mcoln1, Nrdc, Aldh3a2, Ip6k1, Nup188, Dolk, Lztfl1, Gtf2f1, Stmn1, Rpusd4, Sir2l1, Kdm4c, Mthfr, Clcn6, Adissp,
Alkbh7, Mien1, Slc35a5, Atg3, Trappc8, Pycr2, Wdr19, Depdc1b, Dyrk1a, Slc36a1, Morc2a, Slc38a7, Ccnyl1, Washc2, Eftud2, Dnaaf19, Tmem19, C87436, Commd9, Neurl2, Ctsa, Vps11, Tbc1d13, Marchf8, Eef2,
Ankrd12, Dctn4, Bloc1s1, Med28, Retreg2, Cnppd1, Spryd4, Tpp1, Gid4, Kdm6a, Atosa, Cfdp1, Zfp207, Ndel1, Mfsd1, Fbh1, Ankrd16, Xrra1, Spcs2, Dpp7, Armc9, Fbxo33, Thrap3, Eif4g1, Sgo1,
Gcat, Abhd17b, 1110059E24Rik, Immt, Med13, Hexa, Sppl3, Rad9a, Dvl2, Lamp1, Gba1, Atxn3, Rabep1, Prpf3, Rmc1, Trpm7, Hnrnph2, Gla, Tmem126b, Stx6, Akap11, Rpl23, Bax, Espl1, Tnrc6c,
Ap2m1, Hmgcl, Pias4, Dnajc8, Atp5if1, Btbd8, Mtdh, Sumf1, Sec23ip, Sae1, Ccdc22, Rragc, Atp6v1c1, Mydgf, Ubn1, Glyr1, Togaram1, Klhl28, Prpf39, Zfp292, Ttc21a, Gorasp1, Sde2, Naglu, Rbm19,
Hmox1, Utp20, Chaf1a, Commd8, Washc5, Nsmce2, Tdg, Mff, Rcbtb1, Atp6v0d1, Depdc1a, Tex10, Slc25a32, Dcaf13, Natd1, Agtrap, Metap1d, Dhx35, Anxa6, Rpl19, Rab24, Prelid1, Orc4, Mbd5, Tom1l2,
Drc3, Slc25a46, Tnpo2, Ttll11, Prrc2c, Eaf2, Sec11c, Tnfaip3, Slc61a1, Uvrag, Trmt10a, Mttp, Lnpk, Tcn2, Mtch1, Zfp507, Pdcd6ip, Aars1, Tef, Wbp2, Shmt1, Dohh, Cacul1, Cetn3, Msantd4,
Tomt, Lamtor1, Selenoh, Nfatc3, Hmgn2, Exoc1, Mlx, Cep162, Osbpl8, Tbccd1, Dnajb11, Cdk4, Otud3, Crebrf, Tnrc6b, Osgep, Apex1, Mief2, Vps16, Pced1a, Hps1, Slc20a1, Sub1, Slc33a1, Ints6,
Spring1, Rnft2, Khsrp, Nup50, Ube2b, Cyth3, Arl2, Prkcsh, Odad3, Cipc, Wdr62, Eif4e, Oser1, Slc12a7, Rmnd1, Dcph1, Adam10, Stk4, Rgl1, Arpc5, Spns1, Slc49a4, Slc37a3, Zfp871, Dusp7,
Orai2, Cul3, Alg1, Chchd3, Pcm1, Vps8, Vac14, Snrpa, BC024978, Rps28, Ndufa7, Vapa, Gatb, Phf20, Faf1, Eif1, Usp31, Ogfod2, Gnpda1, Wdr81, Bsg, Hnrnpm, Ttk, Mccc2, Epg5,
Rusc1, Wee1, Ppp2r5c, Slc35e3, Rcan1, Ap5z1, Srsf2, Mfsd11, Rab21, Arhgap12, Pmf1, Hps3, Phc3, Pip4p1, Cc2d1b, Pip5k1a, Dpm2, Dnajc13, Tbk1, Akap10, Mrpl27, Eme1, Ptprs, Zc3h11a, Zbed6,
Hmgn1, Atf6b, Usp28, Rspry1, Psme3ip1, Slc26a2, Trmo, 2210016L21Rik, Hdac5, Cul5, Pdcd2l, Zfp944, Zfp758, Tmem258, Fen1, Ythdf1, Rnasek, Gabarap, Synrg, Urod, Hectd3, Tmed10, Pepd, Copz1, Dlg1,
Dennd6a, Srebf1, 6430548M08Rik, Slmap, Tbcel, Tbc1d20, Pfkfb2, Relb, Ddx5, Cep95, Ybx2, Rnf185, Commd4, Zfp747, Trappc6a, Bloc1s3, Wwp2, Atp6v0e, Smyd4, Rpa1, Ctsd, Anln, Matcap2, Zfyve26, Rad51b,
Stt3a, Gns, Cpeb4, Mapre2, Gpx1, G6pc3, Ranbp2, Calr, Taf6l, Vps41, Ccnh, Zfp318, Myl12a, Atg5, Atic, Smndc1, Zfp943, Zfp942, Dnajc16, Pbxip1, Serac1, Gtf2h5, Hacl2, Ubtd1, Mms19,
Scamp3, Qki, Nudcd3, Ube4b, Tmppe, Ddx39b, Nanp, Rab3il1, Nfx1, AW549877, Ptp4a3, A430005L14Rik, Mrpl36, Rida, Pop1, Mcm2, Magt1, Git2, Nudt9, Top3a, Smcr8, Aatf, Thumpd2, Smc3, Ilf3,
Atf4, Rbm15b, Trmt1, Sdf4, B3galt6, Rad50, Rab3gap2, Ccar1, Sgta, Serf2, Srek1, Ifi27, Dazap2, Rab11fip1, Ammecr1l, Gpatch3, Pip4k2c, Lonp1, Catsperd, Utp18, Mbtd1, Gdpgp1, Cib1, Stt3b, Ypel5,
Rchy1, Gmfb, Gaa, Tmem131, Brox, Aida, Arfgef2, Vdac2, Washc4, Galt, Gpsm2, Qtrt1, Nptn, Dnajb9, Cln3, Cyhr1, Cuta, Ddt, Snx8, Tceal8, Pkn2, Fbxo25, Bptf, Ttc3, Pigp,
Lsm4, Tmem181a, Ccdc9, Slf2, Ybx1, Kidins220, Lamtor5, Prmt3, Zc3h4, Ahcyl2, Flii, Osbpl1a, Scaper, Ubap2, Kat5, Atg14, Ubap2l, Ltap1, Rbbp6, Rab5a, Rhno1, Foxm1, Npcd, Cbx6, Aff4,
Fbxl2, Amdhd2, Srsf3, Mrps18c, Helq, Gigyf2, Mpv17, Dnase2a, Fbxo10, Derl1, Slc16a13, Sars1, Qtgal, Sik3, Pafah1b2, Ap1s2, Bcas2, Capn10, Hapstr1, Phf20l1, Urgcp, Tmed2, Rbm15, Vps26c, Otud1,
Tmc6, Igf2r, Tsr3, Pla2g12a, Gnptg, Sc5d, Runx1, Shpk, Ctns, Rnf181, Septin2, Hdlbp, Stx4a, Eif2s1, Atp6v1d, Dusp3, Scand1, Cnbd2, Tbc1d5, Ptges2, Nsd3, Mrpl2, Lin52, Klc4, Aldh6a1,
Arap1, Hps5, Gtf2h1, Pard6a, Acd, Snx32, Vgf, Ubxn4, Gga2, Parp6, Tesk2, Ric1, Cd164, Net1, Xpo1, Skap2, Napa, Pcx, Zfp512, Asxl2, Txndc12, Btf3l4, Tsr2, Stub1, Coa7,
Nme1, Rfesd, Txndc9, Eif5b, Kat7, Supv3l1, Ube2q1, Fig4, Ak9, Eif4a1, Mul1, Hcfc2, Bmp2k, Zfp62, Topors, Tzmp1, Ptbp1, Cnpy2, Snn, Tom1, Lrpprc, Rufy1, Insig1, Mafg, Aspscr1,
Pycr3, H2-DMa, Brd2, Pank3, Lmnb1, Tsc1, Ppp3r1, Trim25, Mtch2, Zfp933, Rpp38, Vps26a, Hook2, Epc1, Slc37a4, Ssr1, Pdp2, Dph1, Hdac4, Eif5a, Gnb2, Txlng, Cops7a, Tor1aip2, Mcrip1,
Supt16, 9430038I01Rik, Hacd3, Irf9, Zzz3, Ralb, Eif4b, Slc12a6, Zfp747l1, Max, Tubb5, Cep63, Anapc13, Grn, Ppt1, Cltc, Btbd7, Glmp, Pop7, Scly, Mcm7, Ap4m1, Slc35f6, Abcb6, Get4,
Lrrc8a, Nrbf2, Fubp3, Gm7072, Vps37b, Gna13, Comtd1, Plbd2, Pdcd2, Strbp, Map4k1, Eif3k, Psmd9, Rnf146, Lamtor4, Zbtb8os, Rbbp4, Rab31, Mtm1, B3gat3, Atp6v1f, Nop2, Brat1, Dhps, Ciart,
Fbxo5, Rrn3, Gtf2a1, Micu1, Slc25a33, Nucleolin, Atp5mc1, Ten1, Acox1, Khk, Fam168b, Yaf2, Qsox2, Bnip3l, Map3k12, Hagh, Fahd1, Pi4k2a, Cdk20, Il3ra, Fmr1, Hsd17b7, Ogdhl, Trp53inp1, Commd3,
Camk2d, Atg10, Fam174c, H2az1, Lats2, Steep1, Prkar2b, Dip2b, Ptdss1, Mterf3, Laptm4a, Cpeb2, Pdxk, Imp4, Vma22, Tada1, Tbc1d15, Ctsb, St6galnac3, Laptm4b, Selenow, Ccnt1, Matr3, Fadd, Glrx2,
Slc39a11, Bex3, Irs2, Dnph1, Slc25a51, Intu, Socs2, Xpnpep3, St13, Cluh, Nme6, Phc2, Ift88, Pten, Neu1, Khdrbs1, Rsu1, Fam50a, Gyg1, Cndp2, Atf1, Dnpep, Atp6v0c, Pak1ip1, Rab22a,
Nadk, Sumo3, Rlf, Swap70, Lmln, Selplg, Gusb, Kdm4b, Rhebl1, Naa40, Tmem192, Picalm, Tbl2, Hsdl1, Dnaaf1, Snap29, Pi4ka, Plcg2, Senp8, Myo9a, Lactb2, Hbp1, Ubxn6, Ddx39a, Rmi1,
Odf2, Hnrnpk, Clns1a, Zfp59, Slc30a5, Ier5, Lmtk2, Rnaseh2b, Rubcn, Wdsub1, Zfp367, Rnf44, Timm9, 2700049A03Rik, Eml4, Msto1, Nek2, Marf1, Aldh2, Fer, Eif3f, Ctnna3, Vma12, Poldip2, Vps35l,
Pelp1, Rab7, Megf9, Cmip, Egr2, Slc26a11, Sgsh, Lig3, Hoxa1, Zpbp, Ostm1, Napepld, Cstb, Sec61a2, Ran, Gk, Armcx2, Mybbp1a, Ddx11, Tmem126a, Mob1b, Bcl6, Acsf2, Sack1g, Slc31a2,
Ddx3x, Slc68a1, Cep120, Naa50, Atp6v1a, Foxred2, Zfp994, Map1lc3b, Blm, Nsun6, Arl5b, Dym, Psmb3, Abracl, Pld3, 2310022A10Rik, Smad7, Sbno1, Atp13a3, Pnpo, Pgrmc2, Abhd10, Ppm1a, Qdpr, Ints6l,
Plin2, Lipe, Hoxc10, Arhgap35, Trappc2l, Galns, Swi5, Golga2, Zcchc7, Aldh1l2, Map2k1, Usp38, Zmynd12, Ppcs, Chit1, Hnrnpa3, Pitrm1, Nnt, Hoxc4, Socs5, Nmnat3, Eif3a, Cnot4, Dynlt2b, Srfbp1,
Kbtbd2, Mcur1, Acap2, Cry1, Sema4b, Bex2, Jtb, Xpot, Bri3, Hoga1, Tmem186, Pmm2, Abca8b, Pkn1, C030006K11Rik, Klhl22, Mrm1, E2f1, Hnrnpdl, Enoph1, Uqcc6, Prelid3a, U2surp, Nras, Arhgap45,
Coprs, Pet117, Kat14, Rnf220, Acy1, Trpv2, Dpagt1, Ap3d1, Tbc1d24, Pla2g6, Uros, Bccip, Slc38a2, Trub2, Arl8b, Repin1, Fuca2, Tbc1d17, Akt1s1, Get3, Rad51ap1, Ferry3, Psma4, AY074887, Mrpl23,
Nol11, Rtf2, Zfp219, Ccdc91, Kansl1l, B9d1, Camta1, Trim37, Top1mt, Ipo7, Gtf2ird2, Rheb, Il1r2, Dusp1, Elk1, B3gnt9, Wrap53, Trp53, Commd10, Prkce, Tmem134, Aip, Pcgf2, Nagk, Rnls,
Cnpy3, Scaf1, Abcf1, Rnh1, Arhgap15, Cep57, Ptpdc1, Pus1, Rpl13a, Srm, Pim1, Sord, Tmem169, Pecr, Rc3h2, Snx2, Ccdc61, Slc66a1, Akr7a5, Chm, Eif5a2, Enox2, Rnf115, Polr3c, Pdk2,
Dtymk, Rreb1, U2af2, Ehmt2, Cyba, Canx, Cnot8, Med13l, Tmem185b, Cisd2, Rabgap1, Faxdc2, Sirt1, Vps37c, Pnpla7, Mrpl41, Thoc6, Rps11, Hcfc1r1, Slc25a14, Pbld2, Hnrnph3, Wdfy1, Cpt1a, Tmco4,
Cfap74, Ankrd10, Zfp317, Dhx9, Zfp946, Xtbd1, Bbc3, C1qtnf6, Sec62, Fbxl5, Chsy1, Spaca9, Ak8, Herpud2, Snx18, Mccc1, Zcwpw1, Mepce, Zmym6, Adnp2, Stat3, Usp32, Cdk7, Mbd6, Depdc7,
Lap3, Egln2, Rbm3, Zswim4, Parp2, Ercc6l, Slc16a1, Cep164, Xrn2, Hnrnpd, Sirt6, Lrrc39, Nup54, Slc39a8, Degs1, Fam53a, Lin54, Kat6a, Lpin2, Wdr43, Cyrib, Trmt6, Mcm8, Rhoa, Eif3b

Factor: Usf1 (upstream transcription factor 1)
